Missing more than six teeth
Homo sapiens, Enrichr library DisGeNET

Set type: genes associated with a disease
Resource: https://www.disgenet.org

Genes (30):
ANKRD11 AXIN2 BCOR CCBE1 CEP152 CLDN1 EDA EDARADD FGFR1 FLNA HNRNPK IRF6 KCNJ2 LRP6 LTBP3 MSX1 PAX9 POLR3A POLR3B PORCN PPP1R15B SATB2 SH3BP2 SLC25A24 SUMO1
TGFA TP63 UBR1 WNT10A WNT10B
